# TG(16:0/20:5(5Z,8Z,11Z,14Z,17Z)/18:3(6Z,9Z,12Z))

Organism: Homo sapiens
Source: Harmonizome dataset HMDB Metabolites of Enzymes
Set type: metabolite
Association: protein-metabolite associations by manual literature curation
Measurement: association by literature curation

Genes (34):
- APOA1 (apolipoprotein A1)
- APOA4 (apolipoprotein A4)
- APOA5 (apolipoprotein A5)
- APOB (apolipoprotein B)
- APOC3 (apolipoprotein C3)
- APOE (apolipoprotein E)
- CD36 (CD36 molecule (CD36 blood group))
- CEL (carboxyl ester lipase)
- CES1 (carboxylesterase 1)
- CETP (cholesteryl ester transfer protein)
- CPT1A (carnitine palmitoyltransferase 1A)
- CPT1B (carnitine palmitoyltransferase 1B)
- CPT2 (carnitine palmitoyltransferase 2)
- DGAT1 (diacylglycerol O-acyltransferase 1)
- DGAT2 (diacylglycerol O-acyltransferase 2)
- LIPA (lipase A, lysosomal acid type)
- LIPC (lipase C, hepatic type)
- LIPE (lipase E, hormone sensitive type)
- LIPF (lipase F, gastric type)
- LIPG (lipase G, endothelial type)
- LPL (lipoprotein lipase)
- MGLL (monoglyceride lipase)
- MOGAT1 (monoacylglycerol O-acyltransferase 1)
- MOGAT2 (monoacylglycerol O-acyltransferase 2)
- MOGAT3 (monoacylglycerol O-acyltransferase 3)
- MTTP (microsomal triglyceride transfer protein)
- P4HB (prolyl 4-hydroxylase subunit beta)
- PLB1 (phospholipase B1)
- PNLIP (pancreatic lipase)
- PNLIPRP1 (pancreatic lipase related protein 1)
- PNLIPRP2 (pancreatic lipase related protein 2 (gene/pseudogene))
- PNPLA3 (patatin like domain 3, 1-acylglycerol-3-phosphate O-acyltransferase)
- PNPLA4 (patatin like domain 4, phospholipase and triacylglycerol lipase)
- SLC27A1 (solute carrier family 27 member 1)

Link: http://www.hmdb.ca/metabolites/HMDB44571
